GO term: protein tag activity
Species: Schizosaccharomyces pombe
Database: Gene Ontology annotations
Description: A molecular function exhibited by a protein that is covalently attached (AKA tagged or conjugated) to another protein where it acts as a marker, recognized by the cellular apparatus to target the tagged protein for some cellular process such as modification, sequestration, transport or degradation.
Identifier: GO:0031386
Synonyms: protein tag; ubiquitin-like protein modifier
Parent terms: is a molecular tag activity
Aspect: molecular function
Evidence codes: IBA biological aspect of ancestor; IDA direct assay; IEA electronic annotation

Genes annotated directly (4):
- pmt3 (small ubiquitin-like modifier pmt3): enables, IDA PMID:28552615; IBA
- ned8 (ubiquitin-like protein modifier for cullin Ned8): enables, IDA PMID:10880460; IBA
- ubi5 (ubiquitin-40S ribosomal protein S31 fusion protein): enables, IBA; IEA
- ubi3 (ubiquitin-40S ribosomal protein S31 fusion protein): enables, IBA; IEA

Genes annotated directly: enables, IBA (6):
atg12 hub1 ubi1 ubi2 ubi4 urm1
